Organism: Homo sapiens
Source: DoRothEA
Confidence scale: A (highest, curated) to E (lowest, predicted from motifs or co-expression)

Confidence A, negative mode of regulation (18):
AGFG2, CDC7, CXCL8, FCGRT, FGFR3, HCFC1, HSP90AA1, IFNA1, IFNB1, IFNG, IL6, MMP13, MMP9, NAA35, NR1H4, PRKCE, RPS24, ZNF367

Confidence A, positive mode of regulation (272):
TP53 RIPK1 IL17D PIM1 ZNF25 ZNF184 ZNF417 GLS RNF213 A2M MUC4 CTSB ZNF169 ZNF205 IL10 GBP1 ZNF860 ZNF181 MAT2A ZNF567 IRF8 IL6ST CISH JUN IRF2
HLA-DQA2 ZNF460 LY96 ZNF546 AOX1 PLAU FBXO5 ZNF333 ZNF282 ZNF878 BRD8 TNFRSF8 ZNF114 MYD88 CCL2 SOCS6 EDN1 ESR2 S100A10 EDEM2 ZNF124 ZNF778 FAS APOL4 CD274
CCND3 ZNF613 PPIP5K2 TAP1 ZNF599 CEBPE ETV7 SEMA4B CIITA WARS1 ATG4C CCL3 PLSCR1 BAX IRF1 ZNF331 ESR1 TIMP1 ADAR TBX21 JAK2 SNRNP27 VIP ZC3HAV1 PPARA
SCARB1 BST2 ZNF41 CD86 IFI35 ZNF268 HLA-DRB1 CCR1 ZNF782 SMARCA4 FCGR1A ZNF33B FOXP3 RBAK NMI APOE TH ICAM1 ELP3 DDX50 CXCL10 COL1A2 BCL6 SOCS4 ZNF746
HMOX1 ZNF529 UBR1 IRF7 MET ZNF23 CLIC2 ZNF879 VEGFC ZNF721 ZNF490 CCND1 CCR5 ZNF585A OAS1 HLA-DMB GSTK1 EGLN3 ZNF235 ZNF619 DIMT1 ZNF302 PTGS2 ZNF84 VPS33B
ISG15 ZNF200 GCK ZFP1 GREB1 NOX5 STAT3 CASP4 MAN1A1 MYC OAS3 ZNF669 APP ZNF311 CTSL IFI6 ZNF630 IFITM1 ZNF713 ZNF510 ZNF425 DUOX2 CREM EIF2AK2 ZNF157
SOCS1 IL12A ZNF140 ZNF107 FCGR3A PML UPP1 FGF2 IGF1 ZNF79 ISG20 TLR3 SOCS2 ZNF155 ZFP30 ZNF550 IGFBP3 ZNF680 ZNF267 PSMB9 IRF9 PWP2 IL2RA TNFSF13B IL1R1
B3GAT3 ZNF337 SOCS3 EIF2AK1 CFTR AIM2 PROS1 ZNF519 PTGFR ZNF419 TRIM25 OAS2 ZNF354A SOCS7 PARP14 PTTG1IP MUC1 ZNF786 HLA-DMA IL12B CD40 INO80 MED16 ZNF777 ZNF112
OASL EIF2AK3 CYP19A1 EGFR IDO1 HLA-E ZNF254 DCLRE1C ZNF251 ZNF398 OPRM1 STAT2 ZNF12 REV3L ZNF230 CDKN1A FOS SOCS5 IFIT3 ZNF589 IL18BP ZNF81 PRF1 HDAC7 ZNF655
SBNO2 CXCL9 ZNF764 IL1B ZNF596 MTMR9 CX3CL1 IFNLR1 NOS2 MX1 ELF5 IFITM3 MCL1 JUNB IGFLR1 ZNF227 ZNF226 COL1A1 HSPB1 IFIT1 ZNF689 TNFSF11 ZNF418 CCND2 LAP3
VEGFA ZNF8 ZNF222 ZNF670 ZNF875 CLC ZNF19 VEGFD EARS2 ZNF175 GATA3 ZNF273 IL12RB1 TFF1 ZNF343 KRT17 MVP KIF2A CSF1 IL12RB2 BCL2 SLC2A2

Transcription factor: STAT1 (signal transducer and activator of transcription 1)
